GO term: heart induction
Species: Sus scrofa
Database: Gene Ontology annotations
Description: The close range interaction between mesoderm and endoderm or ectoderm that causes cells to change their fates and specify the development of the heart.
Identifier: GO:0003129
Parent terms: is a organ induction; is a regulation of heart morphogenesis
Regulates: positively regulates heart field specification
Aspect: biological process
Evidence codes: IEA electronic annotation

Genes annotated directly: involved in, IEA (4):
- BMP2 (bone morphogenetic protein 2)
- GATA5 (GATA binding protein 5)
- MESP1 (mesoderm posterior bHLH transcription factor 1)
- ROBO2 (roundabout guidance receptor 2)
